Organism: Homo sapiens
Source: Harmonizome dataset CTD Gene-Chemical Interactions
Set type: chemical
Association: gene-chemical associations by manual literature curation
Measurement: association by literature curation

Genes (13):
- MMP13 (matrix metallopeptidase 13)
- MMP3 (matrix metallopeptidase 3)
- TIMP2 (TIMP metallopeptidase inhibitor 2)
- ACP5 (acid phosphatase 5, tartrate resistant)
- ACTA2 (actin alpha 2, smooth muscle)
- CYGB (cytoglobin)
- FBN1 (fibrillin 1)
- SMAD3 (SMAD family member 3)
- TGFB1 (transforming growth factor beta 1)
- RELA (RELA proto-oncogene, NF-kB subunit)
- VEGFA (vascular endothelial growth factor A)
- COL1A1 (collagen type I alpha 1 chain)
- IGFBP1 (insulin like growth factor binding protein 1)

Gene set: halofuginone
Link: http://ctdbase.org/detail.go?type=chem&acc=C010176
